negative regulation of neuroblast proliferation
Homo sapiens, miEAA, miRPathDB GO Biological process mature

microRNAs (5):
hsa-miR-10b-5p hsa-miR-185-5p hsa-miR-27a-3p hsa-miR-663a hsa-miR-744-5p
